GO term: RNA endonuclease activity producing 5'-phosphomonoesters, hydrolytic mechanism
Species: Candida tropicalis MYA-3404
Database: Gene Ontology annotations
Description: Catalysis of the hydrolysis of ester linkages within ribonucleic acids by creating internal breaks to yield 5'-phosphomonoesters.
Identifier: GO:0016891
Synonyms: endoribonuclease activity, producing 5'-phosphomonoesters
Parent terms: is a RNA endonuclease activity; is a hydrolase activity, acting on ester bonds
Child terms with annotated genes: RNA-DNA hybrid ribonuclease activity (4); ribonuclease III activity (7); ribonuclease P activity (1); RNA lariat debranching enzyme activity (1)
Aspect: molecular function
Evidence codes: IEA electronic annotation

Genes annotated directly (1):
- IRE1 (bifunctional endoribonuclease/protein kinase): enables, IEA

Further genes annotated to more specific terms (13):
- CDL1 (Cdl1p)
- CTRG_00781 (ribonuclease P/MRP protein subunit)
- CTRG_01006 (uncharacterized protein)
- CTRG_02213 (ribonuclease H family protein)
- CTRG_02214 (ribonuclease H family protein)
- CTRG_02553 (uncharacterized protein)
- CTRG_03553 (mitochondrial 54S ribosomal protein mL57)
- CTRG_05752 (ribonuclease H family protein)
- CTRG_06175 (uncharacterized protein)
- DBR1 (RNA lariat debranching enzyme)
- DCR1 (ribonuclease III)
- MRPL3 (mitochondrial 54S ribosomal protein mL44)
- RNH35 (ribonuclease H2 catalytic subunit)
